Manic Disorder
Homo sapiens, DisGeNET, all sources

UMLS: C0024713
Class: Mental or Behavioral Dysfunction

Score 0.3 or more (71):
- HTR2A (5-hydroxytryptamine receptor 2A)
- S100B (S100 calcium binding protein B)
- ME2 (malic enzyme 2)
- ADCY2 (adenylate cyclase 2)
- ADD3 (adducin 3)
- GRK3 (G protein-coupled receptor kinase 3)
- ANK3 (ankyrin 3)
- BDNF (brain derived neurotrophic factor)
- CACNA1C (calcium voltage-gated channel subunit alpha1 C)
- CACNA1D (calcium voltage-gated channel subunit alpha1 D)
- CD47 (CD47 molecule)
- AKR1C4 (aldo-keto reductase family 1 member C4)
- COMT (catechol-O-methyltransferase)
- NCAN (neurocan)
- DRD1 (dopamine receptor D1)
- DRD5 (dopamine receptor D5)
- GAD1 (glutamate decarboxylase 1)
- GAD2 (glutamate decarboxylase 2)
- GRIK2 (glutamate ionotropic receptor kainate type subunit 2)
- GRIN2A (glutamate ionotropic receptor NMDA type subunit 2A)
- NR3C1 (nuclear receptor subfamily 3 group C member 1)
- GSK3A (glycogen synthase kinase 3 alpha)
- GSK3B (glycogen synthase kinase 3 beta)
- INS (insulin)
- ITIH1 (inter-alpha-trypsin inhibitor heavy chain 1)
- MTHFR (methylenetetrahydrofolate reductase)
- NDUFV2 (NADH:ubiquinone oxidoreductase core subunit V2)
- NTRK1 (neurotrophic receptor tyrosine kinase 1)
- NTRK2 (neurotrophic receptor tyrosine kinase 2)
- PC (pyruvate carboxylase)
- PDE4B (phosphodiesterase 4B)
- SERPINA1 (serpin family A member 1)
- POMC (proopiomelanocortin)
- POU3F2 (POU class 3 homeobox 2)
- RELN (reelin)
- PVALB (parvalbumin)
- RPS6KA2 (ribosomal protein S6 kinase A2)
- SCN2A (sodium voltage-gated channel alpha subunit 2)
- SLC5A3 (solute carrier family 5 member 3)
- SLC6A4 (solute carrier family 6 member 4)
- SNAP25 (synaptosome associated protein 25)
- SP4 (Sp4 transcription factor)
- SRPK2 (SRSF protein kinase 2)
- STK4 (serine/threonine kinase 4)
- TAC1 (tachykinin precursor 1)
- TACR1 (tachykinin receptor 1)
- TRPC3 (transient receptor potential cation channel subfamily C member 3)
- TRPM2 (transient receptor potential cation channel subfamily M member 2)
- TSHB (thyroid stimulating hormone subunit beta)
- BHLHE40 (basic helix-loop-helix family member e40)
- FADS2 (fatty acid desaturase 2)
- ZNF592 (zinc finger protein 592)
- TRANK1 (tetratricopeptide repeat and ankyrin repeat containing 1)
- HDAC5 (histone deacetylase 5)
- CPLX2 (complexin 2)
- CPLX1 (complexin 1)
- NTNG1 (netrin G1)
- SHANK2 (SH3 and multiple ankyrin repeat domains 2)
- RIMS1 (regulating synaptic membrane exocytosis 1)
- SSBP2 (single stranded DNA binding protein 2)
- TENM4 (teneurin transmembrane protein 4)
- PLEKHO1 (pleckstrin homology domain containing O1)
- MRPS33 (mitochondrial ribosomal protein S33)
- ZCCHC2 (zinc finger CCHC-type containing 2)
- PACS1 (phosphofurin acidic cluster sorting protein 1)
- FSTL5 (follistatin like 5)
- STARD9 (StAR related lipid transfer domain containing 9)
- LMAN2L (lectin, mannose binding 2 like)
- NTNG2 (netrin G2)
- DIXDC1 (DIX domain containing 1)
- THSD7A (thrombospondin type 1 domain containing 7A)

Score 0.1 to 0.3 (5):
- ATP1A3 (ATPase Na+/K+ transporting subunit alpha 3)
- CAMK2A (calcium/calmodulin dependent protein kinase II alpha)
- ACE (angiotensin I converting enzyme)
- POLG (DNA polymerase gamma, catalytic subunit)
- CLOCK (clock circadian regulator)
